histone H3 reader activity
Rattus norvegicus, Gene Ontology annotations

A histone reader that specifically binds either to an unmodified histone H3 or a form modified by a post-translational modification on a specific residue. The most common PTMs on histones are methylation, acetylation and phosphorylation.

Identifier: GO:0140006
Parent terms: is a histone reader activity
Child terms with annotated genes: histone H3K27me3 reader activity (11); histone H3K9me2/3 reader activity (26); histone H3K4me3 reader activity (41); histone H3K36me3 reader activity (8); histone H3Q5ser reader activity (1); histone H3K14ac reader activity (5); histone H3K18cr reader activity (1); histone H3K9cr reader activity (1); histone H3K27cr reader activity (1); histone H3K18ac reader activity (2); histone H3K9ac reader activity (4); histone H3K4me1 reader activity (2); histone H3K23ac reader activity (1); histone H3K27ac reader activity (3); histone H3K56ac reader activity (1); histone H3K18ub reader activity (1); histone H3K23ub reader activity (1); histone H3K14ub reader activity (3)
Aspect: molecular function
Evidence codes: IEA electronic annotation; ISO sequence orthology; ISS sequence or structural similarity

Genes annotated directly (4):
- Fmr1 (fragile X messenger ribonucleoprotein 1): enables, ISS; ISO
- Uhrf1 (ubiquitin-like with PHD and ring finger domains 1): enables, ISO
- Tdrd3 (tudor domain containing 3): enables, ISS; IEA; ISO
- Zmynd8 (zinc finger, MYND-type containing 8): enables, IEA

Further genes annotated to more specific terms (90):
Atrx Brd2 Brd3 Brd4 Brd7 Cbx1 Cbx2 Cbx3 Cbx4 Cbx5 Cbx7 Cbx8 Cdyl Cdyl2 Chd1 Chd5 Chd8 Cxxc1 Dnmt1 Dpf2 Dppa3 Dppa3l2 Dppa3l4 ENSRNOG00000064787 Fgf2
H1f2 Hdgfl2 Hltf Il6 Ing1 Ing2 Ing3 Ing4 Ing5 Kmt2e LOC120096627 LOC120096971 LOC120097510 LOC120099686 LOC120100784 LOC134481126 LOC134484061 LOC134484320 LOC134484366 LOC134484462 LOC134486228 LOC134486234 LOC134486240 LOC134486244 LOC134486250
LOC134486264 LOC134486429 Lrwd1 Mllt3 Morc3 Morc4 Mphosph8 Msh6 Mtf2 Phf1 Phf13 Phf19 Phf2 Phf8 Pou5f1 Pwwp2a Pygo1 Rag2 Setdb1 Sgf29 Spin1 Spin2a Spin2b Spin2bl1 Spin4
Ssty1-ps5 Suv39h1 Suv39h2 Suz12 Taf1 Taf3 Taf7 Tnf Tnrc18 Trim24 Wdr5 Yeats4 Zcwpw1 Zcwpw2 Zmynd11
